Phenotype: enlarged orbital veins
Species: Mus musculus
Database: Mouse Genome Informatics, Mammalian Phenotype annotations of single-gene genotypes
Description: increased size of the highly complex and variable set of veins that drain blood from the eye and supporting tissue, including the superior and inferior ophthalmic veins, the middle and medial ophthalmic veins, four collateral veins), variable orbital venous networks, and variable venous tributaries
Identifier: MP:0013812
Synonyms: enlarged orbit veins; increased orbit veins size; increased orbital veins size
Parent terms: is a abnormal orbital vein morphology

Genes whose perturbation gives this phenotype (1):
- Setd5 (SET domain containing 5): Setd5<tm1a(EUCOMM)Wtsi>/Setd5<+>
